Organism: Homo sapiens
Source: Enrichr library Rare Diseases AutoRIF ARCHS4 Predictions
Set type: genes associated with a disease
Resource: https://amp.pharm.mssm.edu/geneshot/

Genes (200):
MYO1B, EXT1, PRRC2B, CNOT12, RAD23B, NID1, SASH1, F2, TSKU, POR, TSPAN9, SMARCA1, CERS2, DENND2B, AMBP, TEAD3, SLC38A2, GATA6, SH3BP4, FAM168B, PAH, ADCY6, C1R, ITIH3, UBFD1,
SH3PXD2A, FTCD, AJUBA, ITGB5, PTPRG, SNX33, SHB, JCAD, SURF4, TNS3, CHPF, TAOK2, CDC42BPB, APOH, TJP1, GANAB, ACSS3, LAMC1, ANKRD52, HECTD1, GNG12, GTF2I, ARHGEF17, C4B, TEAD1,
PTPN21, GJB1, PTPN14, C1S, SH3PXD2B, ANO6, ACTN4, RYK, GALNT2, MYO1C, NR5A1, SLC39A7, PXDN, EPB41L2, HUWE1, NOMO1, RRBP1, IRS1, FGFRL1, LRP5, LRP1, SPTBN1, EIF4G1, PANK3, FGL1,
DDB1, SCARB1, STAU1, KDELR1, KIRREL1, DAG1, NFE2L1, FGB, ZC3H7B, TRAM2, ARHGEF12, GBF1, ARHGAP35, AOX1, ADGRA3, EVC, ALB, LRP6, DOCK1, OAF, GPR107, CHST3, MST1, CTNNA1, CPB2,
NEO1, PLXNB2, YAP1, EPHX1, ALDH3A2, ZNF664, CREB3L2, CDC42EP1, TANC1, LAMB2, FGA, SEC61A1, SERPINH1, SH3D19, AFDN, MLEC, GTF3C1, DAB2IP, TRIO, PIP5K1A, DLG5, SULT2A1, BCAR1, DVL3, FSTL1,
NDST1, LRIG3, FUBP3, ZHX3, LAMB1, COBLL1, SEPTIN10, H6PD, SERPINF1, FKBP9, VTN, C4A, SLC4A2, SERPINF2, FLNB, SERPINA5, ALDH4A1, CFI, IL6ST, FKBP10, EPHB4, SUPT6H, FERMT2, OSMR, RAB11FIP5,
TBX3, SEC16B, CEMIP2, SLC12A4, PROC, CPD, KIAA1671, MMP15, PARVA, NCKAP1, TRIP12, BRPF3, TMEM245, ABL1, COL27A1, BPNT2, LGR4, SLC39A14, AMOTL1, PTK7, PTPRK, OSBP, SEMA4G, ITIH2, CTNND1,
DDR2, GLUD1, OBSL1, HDLBP, HS6ST1, SLC35F5, TM9SF3, ERF, NAV2, WWC2, SERPIND1, PTPRM, ATRN, P4HB, ZCCHC14, MAT1A, F11, COL5A2, COL18A1, FNDC3B, SELENON, CKAP4, MXRA7, AFF4, ARFGEF2

Gene set: Mullerian agenesis
